# mitochondrial respiratory chain complex III (GO:0005750)

Organism: Caenorhabditis elegans
Source: WormEnrichr library GO Cellular Component 2018
Set type: genes annotated to a Gene Ontology cellular component

Genes (9):
T02H6.11 cyc-1 C14B9.10 T27E9.2 ucr-1 isp-1 R07E4.3 mppb-1 F45H10.2
